GO term: penile erection
Species: Mus musculus
Database: Gene Ontology annotations
Description: The hardening, enlarging and rising of the penis which often occurs in the sexually aroused male and enables sexual intercourse. Achieved by increased inflow of blood into the vessels of erectile tissue, and decreased outflow.
Identifier: GO:0043084
Parent terms: is a multicellular organismal reproductive process; part of copulation
Aspect: biological process
Evidence codes: IMP mutant phenotype

Genes annotated directly (1):
- Acvr2a (activin receptor IIA): acts upstream of or within, IMP PMID:16093358
